microRNA set: NONMMUG036231
Species: Mus musculus
Database: miEAA, NPInter mature

microRNAs (5):
mmu-miR-376b-3p, mmu-miR-154-5p, mmu-miR-143-3p, mmu-miR-489-3p, mmu-miR-497a-5p
